cGMP-mediated signaling (GO:0019934)
Caenorhabditis elegans, WormEnrichr library Coexpression Predicted GO Biological Process 2018

Set type: genes predicted for the term from their co-expression with genes already linked to it

Genes (200):
aat-5, abts-3, acr-12, acr-14, acr-2, acy-1, acy-2, aex-3, aex-6, amt-3, avr-14, bbs-8, bug-1, cab-1, cal-4, cca-1, ccb-1, cdka-1, cdkl-1, ceh-23, cha-1, che-12, che-3, cho-1, cka-2,
ckk-1, ckr-2, cle-1, clip-1, cmk-1, cpna-5, cup-4, daf-37, daf-7, dgk-1, dlk-1, dop-2, dop-3, dop-5, dyc-1, dyf-6, dyn-1, eat-16, eat-4, egl-19, egl-2, egl-21, egl-30, egl-8, exc-7,
F09G8.5, F10E7.9, F21D12.3, F26E4.3, flp-1, flp-8, flp-9, frm-3, gar-1, gar-2, gar-3, gbb-1, gbb-2, gcy-18, gcy-32, gcy-8, glc-3, glc-4, glr-1, glr-5, gnrr-4, gpa-3, gpa-7, gpcp-1, gsa-1,
hif-1, hlh-30, ida-1, ift-139, inpp-1, jkk-1, jnk-1, jph-1, kcc-2, kin-1, kin-29, klu-1, kvs-1, lad-2, lev-1, lgc-26, lgc-38, lgc-39, lgc-4, lgc-46, lgc-56, lgc-57, lgc-58, lim-4, lron-14,
mab-9, madd-4, mapk-15, marc-5, mec-1, mec-10, mec-17, mec-18, mec-2, mec-3, mec-4, mec-7, mec-9, mgl-3, nca-2, ncx-4, ncx-5, nlg-1, nlp-1, nlp-14, nmr-1, npr-16, npr-18, npr-3, osm-5,
pde-1, pde-4, pdfr-1, pkc-2, plc-1, ptb-1, ptl-1, ptp-3, qui-1, rab-3, rbf-1, rga-6, rgs-3, sad-1, sbt-1, scd-2, sem-4, ser-2, slo-1, slo-2, snet-1, snf-11, snn-1, snt-1, snt-4,
snt-7, soc-2, sol-1, sra-12, sulp-1, syd-1, tag-180, tax-6, tbc-16, tbc-18, tbc-8, tig-2, tmc-1, tom-1, tpa-1, trk-1, trp-1, trp-2, twk-17, twk-18, twk-43, twk-48, tyra-3, ubc-17, unc-10,
unc-103, unc-104, unc-115, unc-13, unc-14, unc-17, unc-18, unc-2, unc-25, unc-36, unc-41, unc-43, unc-47, unc-49, unc-58, unc-64, unc-7, unc-73, unc-77, unc-79, unc-8, unc-80, unc-86, unc-9, Y42A5A.1
